ALK mutants bind TKIs
Homo sapiens, Harmonizome dataset Reactome Pathways 2024

Link: https://reactome.org/PathwayBrowser/#/R-HSA-9700645
Set type: pathway
Association: protein-pathway associations from curated pathways
Measurement: association by literature curation

Genes (12):
PPM1B, BCL11A, NPM1, PRKAR1A, CLTC, ALK, BIRC6, EIF2AK3, FN1, HIP1, STRN, EML4
